PD093330
Homo sapiens, Probes & Drugs

Targets (4):
- HRH3 (histamine receptor H3): biochemical pActivity 8.66
- SLC6A3 (solute carrier family 6 member 3): biochemical pActivity 6.4
- SLC6A2 (solute carrier family 6 member 2): biochemical pActivity 6.6
- SLC6A4 (solute carrier family 6 member 4): biochemical pActivity 8.96
